# Leber congenital amaurosis 8

Organism: Homo sapiens
Source: Alliance of Genome Resources disease annotations
Evidence codes: IAGP association of genotype and phenotype; IEA electronic annotation

A Leber congenital amaurosis that is characterized by night blindness and thick unlaminated retinas and has material basis in mutation in the CRB1 gene on chromosome 1q31-q32.

Associated genes (2):
- CRB1 (crumbs cell polarity complex component 1): implicated via orthology, IEA based on Crb1 (Mmu), crb (Dme) | implicated, IAGP
- CRB2 (crumbs cell polarity complex component 2): implicated via orthology, IEA based on crb (Dme)

Identifier: DOID:0110079
Synonyms: LCA8
Parent terms: is a autosomal recessive disease; is a Leber congenital amaurosis
